# biofilm matrix disassembly

Organism: Canis lupus familiaris
Source: Gene Ontology annotations
Aspect: biological process
Evidence codes: IEA electronic annotation

A process that results in the disassembly of a biofilm matrix.

Genes annotated directly (1):
- CTSG (cathepsin G): involved in, IEA

Identifier: GO:0098786
Parent terms: is a extracellular matrix disassembly; is a biofilm matrix organization
